L-glutamine:D-fructose-6-phosphate transaminase (isomerizing) activity
Escherichia coli K-12, Gene Ontology annotations

Catalysis of the reaction: D-fructose 6-phosphate + L-glutamine = D-glucosamine 6-phosphate + L-glutamate.

Identifier: GO:0004360
Synonyms: glucosamine-6-phosphate isomerase (glutamine-forming) activity; glutamine-fructose-6-phosphate transaminase (isomerizing) activity
Parent terms: is a amino acid transaminase activity
Aspect: molecular function
Evidence codes: IBA biological aspect of ancestor; IDA direct assay; IEA electronic annotation

Genes annotated directly (2):
- frlB (fructoselysine 6-phosphate deglycase): enables, IBA
- glmS (L-glutamine--D-fructose-6-phosphate aminotransferase): enables, IDA PMID:3297136; IEA; IBA
